Organism: Rattus norvegicus
Source: Gene Ontology annotations
Aspect: molecular function
Evidence codes: EXP inferred from experiment; IDA direct assay; IEA electronic annotation; ISO sequence orthology; ISS sequence or structural similarity

Genes annotated directly (6):
- Entpd1 (ectonucleoside triphosphate diphosphohydrolase 1): enables, ISS; IEA
- Entpd2 (ectonucleoside triphosphate diphosphohydrolase 2): enables, EXP PMID:10231370; EXP PMID:15362980; IEA; ISO
- Entpd3 (ectonucleoside triphosphate diphosphohydrolase 3): enables, ISO
- Entpd4 (ectonucleoside triphosphate diphosphohydrolase 4): enables, ISO
- Entpd5 (ectonucleoside triphosphate diphosphohydrolase 5): enables, ISS; IEA; ISO
- Entpd6 (ectonucleoside triphosphate diphosphohydrolase 6): enables, IDA PMID:11042118; IEA; ISO

GO term: CDP phosphatase activity
Catalysis of the reaction: CDP + H2O = CMP + phosphate.
Identifier: GO:0036384
Synonyms: CDPase activity; cytidine diphosphatase activity; cytidine-diphosphatase activity
Parent terms: is a nucleoside diphosphate phosphatase activity
